# PMC9388621-41598 2022 17111 MOESM1 ESM.xlsx-UP M4 1-Symbol

Organism: Homo sapiens
Source: Enrichr library Rummagene signatures
Set type: gene sets mined from supplementary tables of open-access papers
Resource: https://rummagene.com/

Labelled up (1002):
SERTM1, MAP7D1, CCDC141, ANKRD9, TMEM171, POLRMT, EIF6, MAP3K7CL, MIB1, SLC28A3, INPP1, TMX3, ADAM8, BAK1, IL33, CKB, UTP4, CSTB, PDLIM1, PLSCR3, AGPAT1, KIF2C, HAS3, PLEKHA4, ARHGAP27,
TOP1, AVIL, TIMM8A, ZC3H12A, RRAS2, MCUB, SPX, MAPK8IP1, SLC35C1, MAPKAPK3, CCL21, MRC2, PDXK, RHNO1, LPAR3, TAX1BP3, IGFBP2, GRHL3, PRUNE1, RRM2, CYRIB, SLC20A1, TMED7, TBC1D30, SEC23A,
PSMG2, SEPTIN10, RTCB, IL1A, TACC3, DNAJB11, KLHL40, SELL, GPR65, SFN, CTBP2, TTK, TK1, ELL2, ADAMTS4, TRAPPC2, AK2, CRABP1, GSPT1, DLGAP5, ANXA3, TXNDC17, PRDX5, TMSB4X, CXCL1,
CXCL2, ERCC6L, VSNL1, G3BP1, SLC9A1, RIPK3, FARSA, COL27A1, RND1, PPA1, DHCR7, EREG, PBK, FAM110A, UBE2C, SMYD2, SPDL1, HIF1A, ITGB1, KLK10, CLDN15, MYO5A, TNC, PCLAF, MELK,
TSC22D2, FKBP11, IGSF6, RNF19B, FABP7, FABP3, MIF, KDELR3, EIF2AK2, BCAM, SACK1A, AHCYL2, MRPS12, HAUS1, HELLS, ADORA2A, GPR171, CKMT1A, C1QTNF3, CLCF1, MVD, CCN4, LXN, LARP4B, CELF1,
MX1, WDR77, DSEL, ACTG1, AATF, CYTH4, EAF1, SLC41A1, BIN1, CEP55, CPEB2, CD47, PDPN, CCL3L1, JMJD6, CP, GLO1, GJC1, MTHFD1L, ISG15, MRPL55, CYB5B, CD320, SLC6A14, LOXL2,
CD40, SHMT2, ACTB, COXFA4L2, URB2, TBC1D7, RAB20, TNFRSF10D, MRPS17, CBFB, EPSTI1, FBL, TPI1, PCGF3, LGALS1, PTTG3P, STAP2, TBC1D2, AFAP1, TUBB3, TXN, SLC35F6, SAPCD2, TRAF5, POGLUT2,
POLR3G, CSF3, CRELD2, MMP3, TMSB10, SLC39A14, SLC2A6, GRB2, ZNF706, BAIAP2L1, CEMIP2, FXYD5, SERPINB4, CDYL2, FAM229A, KIFC1, PPARD, PLAUR, NUCB2, STK17B, PGAM4, NAA15, HAUS7, TGM3, HSP90B1,
PPM1G, ESPL1, CYP51A1, PPIF, DOCK4, STAM, SGO1, SLC43A3, CTSL, ME3, HPRT1, TMOD3, LDLR, RNASET2, MVK, PRSS35, PHLDA1, SERPINB2, GGCT, IL23A, NIP7, PRSS12, NUDT21, MME, ABTB3,
UPP1, PARP14, YKT6, PGK1, SCN1B, SIX2, SMTN, KLC1, ZNF207, ANKRD22, NSDHL, LMTK3, PRC1, PTGS2, SLC17A9, STRA6, PINX1, MYBPH, AURKB, NXT1, PLK1, GPRC5A, RPS6KA1, GPC1, TMED10,
MSN, MOB1A, CORO1A, CENPP, DCTPP1, SGMS2, ALG3, ARID3A, STEAP1, IREB2, RNF38, NTMT1, TNFSF18, S100A8, STAC, CXCR1, CYP27B1, ACSL6, ELOVL5, P2RX5, CNN2, USP18, GRP, NECTIN1, LSM12,
DAPK1, SLC7A5, THBS2, PTTG2, COL11A1, HDAC1, TCAF2, GSTP1, RNF126, SDC4, POLR3B, OVOL2, GPR15LG, LDHA, P4HB, P2RY2, MAPK6, GJB2, MID1, SMN1, CKMT1B, PFN1, UBE2N, PPP1R18, VCAM1,
SRGAP1, NME2, NOP10, KRT6C, TAGLN2, CCL13, GPSM2, ASF1B, CENPW, MARCKS, RCC1, NKAIN1, CCNA2, SPON2, NOS3, PRKAG2, GPR18, HSD17B2, H2AC4, TMEM45B, GPX7, SNAI1, TLR2, PPIL3, HSPA5,
CRYL1, SQLE, S100A2, NCAPG, CSRP2, TRA2B, PAX3, HSPE1, TMEM126A, OOEP, CDCA3, VCAN, ARHGEF39, CSE1L, PGM3, DYNLL1, DENND3, DSE, HIKESHI, BCL2A1, NGF, PARVA, CBX2, CCDC167, LMNB1,
EMD, TPM4, FLT4, SLC66A2, CANT1, SYTL2, RAB31, MND1, YWHAQ, HCK, FAM131C, EZH2, SLC6A6, MIS18A, GRWD1, PLPP2, DCBLD2, TCP1, MASP1, MARCKSL1, MTCL1, IVL, GUSB, DNAJB1, JPT1,
BZW1, APOL4, LAPTM5, FAM162A, MKRN4P, STC2, ZNRD2, AKR1B1, C1QTNF6, APOL3, MX2, TMED7-TICAM2, SHISA5, TINAGL1, COMP, TNFAIP3, SKA3, MMP9, MAST2, VASP, CALM1, CDCA8, DNAJA1, IRF7, CCT5,
TSPAN9, LYZL1, GGCX, PKM, MIS18BP1, TPGS2, ANLN, TNFAIP1, NOL6, BAG3, MZB1, TROAP, HSPA8, GARS1, TNF, SFRP4, ITGA1, NEIL3, FEN1, PLIN3, TREM1, FERMT1, SMTNL2, CD27, KIF11,
TSPAN11, LETM1, CWH43, GJA1, KCNT1, CTSV, PBX3, HSPD1, GPX1, CDC6, PXDN, IRF4, FHL3, CDH3, CD68, PPIL1, CPSF6, RPP21, PLA2G4A, MST1R, CENPE, GNA15, PKP1, HCCS, PRSS23,
GNA12, NANP, SLC19A1, SLC35D2, MTREX, BRINP1, RHCG, GINS2, MPZL2, USP35, NOLC1, MEX3D, CHI3L1, EIF4EBP1, DKKL1, CCL3, TMEM100, NME1-NME2, PYM1, ANXA1, GOLT1B, HTR2A, PLEK, B4GALT5, SLA,
TNFRSF12A, CISD2, SULT2B1, FCN1, CHAF1B, CCL8, PLAU, MIX23, MAP4K4, MVP, BLOC1S2, ALPL, FBXW2, FOS, CDK1, SLC17A7, LPCAT1, ARG1, MMP12, ZNF185, APOL2, SURF6, BMP1, NOP56, FLNB,
TWF2, GFRA2, ISYNA1, FOXP4, EFR3B, FDFT1, GJB6, PLVAP, PTTG1, GAREM1, IGFBP4, KIF22, LRRC3B, IL17F, PPIC, HYCC1, IL2RG, DSC2, UPRT, CDCP1, SFRP2, CD69, RHOC, SAR1B, CALU,
HSPA4L, PRKAR1A, TM4SF5, PSAT1, SPC24, INHBA, LYN, CDC42EP3, UBFD1, CCL11, PDLIM5, H2AC8, RAD51, PYCR1, CKAP2L, LNX2, MCM6, GNAI1, RECQL4, CASP5, KIF15, FOXF1, HJURP, EHBP1L1, FABP4,
SMIM8, UBE2D3, RFK, PTPRE, ERO1A, MT-ND6, PRKCD, DPP3, ENAH, UGP2, B3GALNT2, NSD2, ACTN1, VLDLR, ORAI2, LAD1, TMEM98, FAM89A, UBE2S, LRRC8C, RAP1GDS1, PLD1, PFKP, SCD, CCL18,
GAL, CHORDC1, TFPI2, FANCD2, KRT14, EPHA2, MOV10, CYTIP, CDCA2, PKD2L1, COL5A1, P3H4, BPNT2, FCN2, LRRC8A, TNFRSF10A, MYBL2, S100A16, NR4A1, STIL, PGF, SERF1A, DNAJB6, YWHAZ, CALM2,
CSF3R, ARL1, MAPK14, ARPP19, CENPN, THBS4, MIEN1, RAB27B, SERPINB5, PDIA4, MAPRE1, RNF122, IMPDH1, PYGL, SLC2A3, PVR, TRIM6, NCBP2L, TIMM9, ACOT8, ACAT2, MYL6B, TFPI, ENTPD3, MED28,
PLK2, ALYREF, AVEN, EHD1, SAP30, CTSA, IL1B, NUS1, RAP1BL, BMP7, CTH, SRSF3, SLC16A1, BDKRB2, TMEM158, KRT6A, BUB1B, CENPT, APOO, TUBA1B, NFE2, NUF2, LYZL2, PFKFB2, MEOX1,
SKA1, POLR1D, MANF, TUBA1C, SERP1, ARAF, CDC20, SOD2, RACGAP1, HK2, PARPBP, LMNB2, SAT1, OLFML2B, ACTR3, NOS2, MCM5, PLD2, SLC5A1, MMP19, TSPAN17, LIMS1, REXO2, RARRES1, MCM10,
GBE1, SH2D2A, SBNO2, EIF4E, USP41P, SNX10, TMEM79, ODC1, BCL3, HS3ST1, GRN, MICALL1, KRT6B, CCNB1, CALCRL, NCBP2, DDX19B, TPMT, CCNB2, PITX1, SLC4A7, VPREB3, ZNF296, PRAG1, LMNA,
IDH3A, LEO1, CALM3, IER3, NHERF1, UBE2E1, UBE2NL, STC1, EPGN, HIVEP3, CEP78, EAF2, GCH1, FUNDC1, RPS6KA4, JUP, SRI, WDHD1, KCTD1, CEP19, KIF20A, KRT17, S100A11, RAB10, NDRG1,
MOCOS, RUVBL1, TMEM119, TTI2, SLC2A1, CDH11, CTSZ, CNKSR1, AK1, PMVK, DBNL, TTR, GAPDH, SPC25, RTN2, HSPH1, GPT2, CDA, DNASE1L3, C1GALT1, TMEM190, CCL20, CNFN, EPDR1, CXCL6,
IL6, TMEM40, SIPA1L2, SELE, VOPP1, PTAFR, CASP3, STEAP1B, ARRB1, TAF13, CD300A, RUBCNL, GSTO1, ELF4, DTL, CXCL3, DIAPH3, TIMM22, HBEGF, NUDT5, PREX1, ETF1, KPNA2, CFL1, ETHE1,
TCAF2C, CASS4, COL4A1, ABCE1, GNAI3, APOL1, NQO2, TMEM156, HSP90B2P, CSK, ITGB6, PSTK, TRIB3, IRAK1, FNDC1, CTPS1, NME2P1, TMPRSS4, INPP5A, PKP2, CD14, SERPINB1, GLIPR1, NUP93, TSSK3,
MYBBP1A, CKAP2, SLC2A14, JUNB, FERMT3, DUSP2, SGK1, DCBLD1, ENO1, CKS2, RNF24, MMACHC, CENPK, TNFRSF10C, AREG, MKRN1, PDE4B, TTYH2, RPL22L1, ESM1, UGDH, DFFA, EIF2S1, OTUB1, CENPH,
EHD3, SDF2L1, BCL2L11, MTFR2, TRAPPC9, GOT2, GNG12, H2AZ1, SLC26A6, GYS1, SQOR, SAR1A, PPP2R1B, PRXL2A, AGPS, FADS3, GMFB, PCSK5, ALG14, PPP2R2B, WNT5B, IL1RN, KRT5, POLD1, BNC1,
MMP1, WWTR1, TFRC, CXCL5, IQGAP3, IL18, SULF1, CCL2, FOSB, SLC6A8, FAS, MCM4, UHRF1, FDPS, GNG5, SERPINE1, KDR, RAN, LLGL1, HYOU1, CCL5, CPXM2, COTL1, RTN4RL2, TENM2,
CCDC85C, RAB7A, MRPS10, ABRACL, C2CD2L, AOPEP, SERF1B, RSL1D1, LYPLA1, VEGFA, RAP1B, OSTN, UBE2V2, GRK6, GPCPD1, SLCO4A1, SLC35G2, FAM20B, SEC23B, CTHRC1, SPTLC2, PGP, HMGCS1, TGM2, TRPV3,
CHRNA3, BUB1, TGM1, ARG2, ISG20, PTGFRN, NRG1, RHOD, BRMS1, PTHLH, CENPA, BASP1, SRA1, SNAP29, ABO, GNG5B, RAP2B, BACE2, HMOX2, NOCT, CORO2A, ARF3, ADAM9, FHL2, SELP,
PACS1, LRP12, B3GNT8, SMN2, APLNR, MMP28, DSG3, CAPN1, MYO1B, FMNL2, TRAF3, FADS1, PIMREG, NUP50, ASS1, SCNN1B, DYRK3, TENT5B, TCEAL8, MAP3K8, LRRC59, STX3, TSLIG3A, PSTPIP2, SERPINH1,
NPM3, CCL3L3, MOB3A, SMAGP, CCR1, GPR68, S100A9, CASP4, CHEK2, NR4A3, UBAP1, NUP160, CA2, CNN3, MRPL12, CARHSP1, DNASE1L1, OPTN, DACT2, S100A14, NACC2, MYH9, CAPG, RHOQ, PRRC1,
TMEM126B, DNAJC15, ANO1, FBLIM1, TUBB, FKBP10, ETS1, LIPG, TNFRSF10B, VEGFC, DDX39A, SRPX, AURKA, SERPINB3, PFKFB3, CYCS, PGAM1, FPGS, HYAL1, ORC1, FSCN1, PHLDA2, MKI67, NCAPD2, UBE2G2,
ELF3, KLF5

Study: PMC9388621
